# Ct cells, Limb

Organism: Ambystoma mexicanum
Source: singleCellBase
Tissue: Limb

Markers, PMID 30262634 (1):
- TNMD (tenomodulin)

Markers, PMID 30262634 (1):
COL8A2

Markers, PMID 30262634 (1):
- CCNB1 (cyclin B1)

Subtypes: Tenocytes; Periskeletal cells; Actively cycling cells
Papers: Single-cell analysis uncovers convergence of cell identities during axolotl limb regeneration
